HPO Gene-Disease Associations
Organism: Homo sapiens
Source: Harmonizome
Phenotype-causing gene mutations of human phenotypes from disease knowledgebases

multiple mitochondrial dna deletions: TWNK, POLG, POLG2, RRM2B, SLC25A4, TYMP
  The presence of multiple deletions of mitochondrial DNA (mtDNA). (Human Phenotype Ontology, HP_0003689)
abnormality of urinary uric acid concentration: MOCS1, MOCS2, PNP, SLC22A12, SLC2A2, SLC2A9
  Abnormal concentration of urate in the urine. (Human Phenotype Ontology, HP_0012610)
hypochloremia: BSND, CLCNKA, CLCNKB, KCNJ1, SLC12A1, SLC26A3
  An abnormally decreased chloride concentration in the blood. (Human Phenotype Ontology, HP_0003113)
motor polyneuropathy: CTDP1, GJC2, SLC12A6, SPG11, TRPV4
decreased methylmalonyl-coa mutase activity: MMAA, MMAB, MMACHC, MMADHC
  An abnormality of Krebs cycle metabolism that is characterized by a decreased rate of methylmalonyl-CoA mutase activity. (Human Phenotype Ontology, HP_0003210)
generalized joint laxity: CHST14, COMP, FGFR3, KDM6A, SERPINH1
  Joint hypermobility (ability of a joint to move beyond its normal range of motion) affecting many or all joints of the body. (Human Phenotype Ontology, HP_0002761)
primary gonadal insufficiency: EIF2B1, EIF2B2, EIF2B3, EIF2B4, EIF2B5
aplasia/hypoplasia of the palmar creases: DOK7, MYH3, PIEZO2, PLOD3, RAPSN, SLC39A13
  Absence or underdevelopment of the palmar creases. (Human Phenotype Ontology, HP_0010488)
calcium oxalate nephrolithiasis: AGXT, GRHPR, HOGA1, SLC36A2, SLC6A19, SLC6A20
  The presence of calcium- and oxalate-containing calculi (stones) in the kidneys. (Human Phenotype Ontology, HP_0008672)
bulging epiphyses: CLCN5, CYP27B1, CYP2R1, SLC34A3, VDR
  A morphological abnormality of epiphyses whereby they are abnormally outwardly curving (protuberant). (Human Phenotype Ontology, HP_0003013)
fasting hypoglycemia: GYS2, H19, INSR, PHKG2, SLC1A1, TBX19
recurrent sinopulmonary infections: CASP8, DOCK8, PIK3CD, STAT3, TNFRSF13B
  An increased susceptibility to infections involving both the paranasal sinuses and the lungs, as manifested by a history of recurrent sinopulmonary infections. (Human Phenotype Ontology, HP_0005425)
thoracolumbar kyphosis: AMER1, GNPTAB, GUSB, MAN2B1, MGAT2, NPR2
  Hyperconvexity of the thoracolumbar spine producing a rounded or humped appearance. (Human Phenotype Ontology, HP_0005619)
decreased adenosylcobalamin: ABCD4, LMBRD1, MMAA, MMAB, MMACHC, MMADHC
  Decreased concentration of adenosylcobalamin. Adenosylcobalamin is one of the active forms of vitamin B12. (Human Phenotype Ontology, HP_0003145)
hyperchloridura: BSND, CLCNKA, CLCNKB, KCNJ1, SLC12A1
  An increased concentration of chloride in the urine. (Human Phenotype Ontology, HP_0002914)
cutaneous anergy: CIITA, EPG5, JAK3, RFX5, RFXANK, RFXAP
  Inability to react to a delayed hypersensitivity skin test. (Human Phenotype Ontology, HP_0002965)
atlantoaxial abnormality: COMP, DDR2, DYM, GATA1, GNPTAB, NFIX
  An anomaly of the atlantoaxial joint, i.e., of the joint between the first (atlas) and second (axis) cervical vertebrae. (Human Phenotype Ontology, HP_0003413)
abnormal urine chloride concentration: BSND, CLCNKA, CLCNKB, KCNJ1, SLC12A1
  An abnormal concentration of chloride in the urine. (Human Phenotype Ontology, HP_0012600)
narrow vertebral interpedicular distance: CHST3, GNPTAB, KIF22, NPR2, PRKAR1A, RMRP
  A reduction of the distance between vertebral pedicles, which are the two short, thick processes, which project backward, one on either side, from the upper part of the vertebral body, at the junction of its posterior and lateral surfaces. (Human Phenotype Ontology, HP_0008450)
decreased methylcobalamin: ABCD4, LMBRD1, MMACHC, MMADHC, MTR, MTRR
  Decreased concentration of methylcobalamin. Methylcobalamin is a form of vitamin B12. (Human Phenotype Ontology, HP_0003223)
sparse bone trabeculae: CLCN5, CYP27B1, CYP2R1, SLC34A3, VDR
fibular bowing: CLCN5, CYP27B1, CYP2R1, PHEX, SLC34A3, VDR
  A bending or abnormal curvature of the fibula. (Human Phenotype Ontology, HP_0010502)
abnormal glomerular filtration rate: BSND, CLCNKA, CLCNKB, G6PC1, MUC1, SLC37A4
  An anomaly in the volume of water filtered out of plasma through glomerular capillary walls into Bowman's capsules per unit of time. (Human Phenotype Ontology, HP_0012212)
osteopetrosis: CLCN7, IKBKG, OSTM1, PLEKHM1, TNFRSF11A
  An osteosclerosis that has_material_basis_in lack of bone resorption which results_in abnormally hard and brittle bones. (Human Disease Ontology, DOID_13533)
enlargement of the wrists: CLCN5, CYP27B1, CYP2R1, SLC34A3, VDR
restrictive respiratory insufficiency: FKRP, MESP2, SELENON, SLC12A6, SLC34A2, STAC3
recurrent staphylococcal infections: CYBA, CYBB, ITGB2, NCF1, NCF2, STAT3
abnormality of urine catecholamine concentration: KIF1B, NME1, RET, SDHB, SDHD, VHL
  An abnormal level of urinary catecholamine concentration. (Human Phenotype Ontology, HP_0011281)
